# cholestasis, intrahepatic, of pregnancy, 3

Organism: Homo sapiens
Source: GenCC gene-disease validity submissions

Genes (1):
- ABCB4 (ATP binding cassette subfamily B member 4): strong (semidominant, PanelApp Australia) PMID:17726488 PMID:18482588

Identifier: MONDO:0013995
